microRNA set: UGAAGGA
Species: Gallus gallus
Database: miEAA, miRBase Seed family mature

microRNAs (1):
gga-miR-6635-5p
